Term: cervical carcinoma cell
Species: Homo sapiens
Database: TISSUES (Jensen lab), knowledge channel; confidence from 1 to 5
Description: A cancer cell of the uterine cervix (the neck of the uterus).
Identifier: BTO:0000180
Aspect: BrendaTissueOBO

Genes annotated directly: confidence 4, UniProtKB-RC (4218):
A8K613_HUMAN, AAAS, AAGAB, AAK1, AARS1, AASDHPPT, AATF, ABCA2, ABCA7, ABCB1, ABCB9, ABCC1, ABCC10, ABCC2, ABCC3, ABCC4, ABCC5, ABCD1, ABCF3, ABI1, ABI2, ABL1, ABL2, ABLIM1, ABLIM3,
ABRAXAS1, ABRAXAS2, ACAA2, ACACA, ACACB, ACAP2, ACAP3, ACAT1, ACBD3, ACBD5, ACBD6, ACD, ACIN1, ACLY, ACO2, ACOX1, ACSL3, ACSL4, ACSL5, ACSS2, ACTL6A, ACTR8, ADAM17, ADAM32, ADAM9,
ADAR, ADARB1, ADCY6, ADCY8, ADCY9, ADD1, ADD3, ADGRB3, ADGRE5, ADGRG1, ADGRG2, ADGRG6, ADM5, ADNP, ADRM1, AEBP2, AFAP1, AFDN, AFF1, AFF3, AFF4, AFG2A, AFTPH, AGAP1, AGAP3,
AGFG1, AGPS, AGTPBP1, AHCTF1, AHCYL1, AHCYL2, AHDC1, AHI1, AHNAK, AHNAK2, AHSA1, AHSG, AIDA, AIF1L, AIFM1, AIMP1, AJUBA, AKAP1, AKAP10, AKAP11, AKAP12, AKAP13, AKAP17A, AKAP6, AKAP8,
AKAP8L, AKIRIN1, AKIRIN2, AKT1, AKT1S1, AKT2, ALDOA, ALG1, ALG3, ALKBH5, ALKBH6, ALMS1, ALPI, ALPL, ALPP, ALS2, ALYREF, AMBRA1, AMD1, AMER1, AMFR, AMIGO1, AMIGO2, AMOTL1, AMOTL2,
AMPD2, ANAPC1, ANAPC2, ANAPC4, ANAPC7, ANK1, ANKHD1, ANKIB1, ANKLE2, ANKRD11, ANKRD12, ANKRD13D, ANKRD17, ANKRD26, ANKRD27, ANKRD28, ANKRD50, ANKRD54, ANKS1A, ANKS6, ANKZF1, ANLN, ANP32A, ANP32B, ANTXR1,
ANXA1, ANXA5, AP1AR, AP1S1, AP2A1, AP2B1, AP2M1, AP2S1, AP3B1, AP3D1, AP4E1, APAF1, APBA3, APBB1IP, APBB2, APC, APEH, APEX2, API5, APOL2, APPBP2, APPL1, ARAF, ARAP1, ARAP3,
ARCN1, ARFGAP1, ARFGAP2, ARFGAP3, ARFGEF1, ARFGEF2, ARFGEF3, ARFIP1, ARFIP2, ARGLU1, ARHGAP1, ARHGAP11A, ARHGAP12, ARHGAP17, ARHGAP19, ARHGAP21, ARHGAP23, ARHGAP29, ARHGAP35, ARHGAP39, ARHGAP4, ARHGAP42, ARHGAP45, ARHGAP5, ARHGDIA,
ARHGEF1, ARHGEF10, ARHGEF11, ARHGEF12, ARHGEF16, ARHGEF17, ARHGEF18, ARHGEF2, ARHGEF28, ARHGEF40, ARHGEF5, ARHGEF7, ARID1A, ARID1B, ARID2, ARID3A, ARID3B, ARID4A, ARID4B, ARL3, ARL6IP4, ARL6IP6, ARMC1, ARMC10, ARMC5,
ARMC7, ARMCX3, ARNT, ARNT2, ARPC1B, ARPC5L, ARPP19, ARRB1, ARVCF, ASAP1, ASAP2, ASCC1, ASCC2, ASCC3, ASF1A, ASF1B, ASH1L, ASH2L, ASMTL, ASPH, ASPHD1, ASPM, ASS1, ASXL1, ASXL2,
ATAD1, ATAD2, ATAD2B, ATAD3A, ATAD5, ATF1, ATF2, ATF4, ATF6, ATF7, ATF7IP, ATG14, ATG16L1, ATG2A, ATG2B, ATG4B, ATG7, ATG9A, ATL2, ATL3, ATM, ATN1, ATP11C, ATP13A1, ATP13A3,
ATP1A2, ATP2A2, ATP2B1, ATP2B2, ATP2C1, ATP2C2, ATP6AP2, ATP6V0A2, ATP6V0A4, ATP6V1H, ATP7A, ATR, ATRIP, ATRX, ATXN1, ATXN10, ATXN1L, ATXN2, ATXN2L, ATXN7L3, AUP1, AURKA, AURKB, AVEN, AVL9,
AXIN1, AXL, AZI2, B2M, B4DLE8_HUMAN, B4DMQ9_HUMAN, B4DQ47_HUMAN, B4GALNT2, B4GALT1, B7Z8C9_HUMAN, BABAM1, BABAM2, BACH1, BAD, BAG1, BAG2, BAG3, BAHD1, BAIAP2, BAIAP2L1, BANF1, BANP, BAP1, BARD1, BASP1,
BAZ1A, BAZ2A, BAZ2B, BBX, BCAR1, BCAR3, BCAS2, BCAS3, BCCIP, BCKDK, BCL2L12, BCL2L13, BCL2L2, BCL2L2-PABPN1, BCL7C, BCL9L, BCLAF1, BCLAF3, BCOR, BCORL1, BCR, BDP1, BECN1, BEGAIN, BEND7,
BET1, BET1L, BICC1, BICD2, BIN1, BIN3, BIRC2, BIRC5, BIRC6, BLM, BLOC1S2, BLOC1S3, BLTP1, BLTP2, BLTP3A, BLVRA, BLZF1, BMP2K, BMPR2, BMS1, BNC2, BNIP2, BNIP3, BNIP3L, BOD1L1,
BOP1, BORA, BPTF, BRAF, BRAP, BRAT1, BRCA1, BRD1, BRD3, BRD4, BRD7, BRD8, BRD9, BRF1, BRF2, BRI3, BRIP1, BRIX1, BROX, BRPF1, BRPF3, BRWD1, BRWD3, BSG, BST2,
BUB1, BUB1B, BUB3, BUD13, BYSL, BZW1, BZW2, C14orf93, C19orf33, C19orf47, C1orf198, C1orf35, C1orf52, C1QBP, C2CD2, C2CD2L, C2CD3, C2CD5, C9orf78, CA9, CAAP1, CABIN1, CABLES1, CABLES2, CAD,
CALD1, CALM1, CALM2, CALM3, CALU, CAMK1D, CAMK2D, CAMK2G, CAMKK1, CAMKK2, CAMSAP1, CAMSAP2, CAMSAP3, CAND1, CANX, CAP1, CAPG, CAPRIN1, CAPZA2, CARD14, CARHSP1, CARMIL1, CARMIL2, CARS1, CASC3,
CASKIN2, CASP4, CASP9, CASQ2, CAST, CASZ1, CAV1, CAV2, CAVIN1, CAVIN2, CAVIN3, CBARP, CBFA2T2, CBFB, CBL, CBLB, CBLL1, CBX1, CBX3, CBX4, CBX5, CBX6, CBX8, CC2D1A, CCAR1,
CCAR2, CCDC120, CCDC125, CCDC137, CCDC25, CCDC50, CCDC6, CCDC61, CCDC66, CCDC86, CCDC88A, CCDC88C, CCDC9, CCDC93, CCDC97, CCDC9B, CCNA2, CCNB1, CCNB1IP1, CCNB2, CCND3, CCNE1, CCNE2, CCNH, CCNK,
CCNL1, CCNL2, CCNO, CCNT1, CCNT2, CCNY, CCNYL1, CCT2, CCT8, CCZ1, CCZ1B, CD27, CD276, CD2AP, CD2BP2, CD44, CD55, CD58, CD59, CD83, CD99L2, CDC123, CDC16, CDC20, CDC23,
CDC25B, CDC25C, CDC26, CDC27, CDC37, CDC37L1, CDC40, CDC42BPA, CDC42BPB, CDC42EP1, CDC42EP2, CDC42EP4, CDC45, CDC5L, CDC6, CDC73, CDCA2, CDCA3, CDCA5, CDCA7L, CDCA8, CDH10, CDH13, CDK1, CDK10,
CDK11A, CDK11B, CDK12, CDK13, CDK14, CDK16, CDK17, CDK18, CDK19, CDK2, CDK5, CDK5RAP2, CDK7, CDK9, CDKAL1, CDKL5, CDKN1A, CDKN1C, CDKN2AIP, CDR2, CDS2, CDT1, CDV3, CDYL, CEBPG,
CEBPZ, CELSR1, CELSR2, CELSR3, CEMIP2, CENPA, CENPB, CENPC, CENPE, CENPF, CENPH, CENPL, CENPN, CENPQ, CENPT, CENPU, CENPV, CEP131, CEP152, CEP170, CEP170B, CEP192, CEP250, CEP350, CEP43,
CEP44, CEP55, CEP68, CEP72, CEP76, CEP85, CEP95, CEP97, CEPT1, CERS2, CERT1, CETN2, CFDP1, CFL1, CFL2, CFTR, CGAS, CGGBP1, CGN, CHAF1A, CHAF1B, CHAMP1, CHCHD3, CHCHD6, CHD1,
CHD1L, CHD2, CHD3, CHD4, CHD6, CHD7, CHD8, CHD9, CHEK1, CHERP, CHLSN, CHML, CHMP2B, CHMP3, CHMP4B, CHMP5, CHMP7, CHORDC1, CHRAC1, CHST15, CHTF18, CHTOP, CHUK, CHURC1-FNTB, CIAO3,
CIAPIN1, CIC, CILK1, CIMAP1D, CINP, CIP2A, CIRBP, CIRSR, CIT, CITED1, CIZ1, CKAP2, CKAP2L, CKAP4, CKAP5, CKB, CLASP1, CLASP2, CLASRP, CLCC1, CLCN7, CLDN12, CLGN, CLINT1, CLIP1,
CLK1, CLK2, CLK3, CLK4, CLMN, CLN3, CLN6, CLNS1A, CLPX, CLSPN, CLTA, CLTC, CLTCL1, CLUH, CMBL, CMIP, CMSS1, CMTM6, CMTR1, CNKSR1, CNNM3, CNOT12, CNOT2, CNOT4, CNTROB,
COASY, COBL, COBLL1, COG1, COG3, COG5, COG7, COIL, COLEC11, COMMD10, COPA, COPB2, COPE, COPS3, COPS5, COPS8, CORO1B, CORO7, CORO7-PAM16, CPD, CPEB1, CPEB3, CPEB4, CPM, CPNE3,
CPNE5, CPNE8, CPSF1, CPSF2, CPSF3, CPSF4, CPSF6, CPSF7, CPT2, CRAMP1, CREB1, CREB3, CREB3L2, CREB5, CREBBP, CREBRF, CREBZF, CREM, CRIM1, CRIP2, CRK, CRKL, CRTC1, CRTC2, CRTC3,
CRYBG1, CRYBG3, CSDE1, CSN1S1, CSNK1A1, CSNK1D, CSNK1E, CSNK1G2, CSNK1G3, CSNK2A1, CSNK2A2, CSPP1, CSRP1, CSTF2, CSTF3, CTAG2, CTBP1, CTBP2, CTCF, CTDNEP1, CTDP1, CTDSPL2, CTIF, CTNNA1, CTNNAL1,
CTNNB1, CTNNBL1, CTNND1, CTPS1, CTPS2, CTR9, CTTN, CTTNBP2NL, CTU1, CTU2, CUEDC2, CUL1, CUL2, CUL4A, CUL4B, CUL5, CUL7, CUL9, CUX1, CUX2, CWC22, CWF19L2, CXADR, CXCR4, CXXC1,
CYB5B, CYB5R3, CYBRD1, CYLD, CYSRT1, DAB2, DAB2IP, DAGLB, DAP, DAP3, DAPK2, DAPK3, DBF4, DBI, DBN1, DBNL, DBP, DBR1, DCAF1, DCAF15, DCAF6, DCAF8, DCBLD1, DCBLD2, DCK,
DCLRE1A, DCLRE1C, DCP2, DCTN1, DCTN2, DCTPP1, DCX, DDB2, DDHD1, DDI2, DDR2, DDX1, DDX10, DDX11, DDX17, DDX20, DDX21, DDX23, DDX24, DDX27, DDX31, DDX39A, DDX3X, DDX41, DDX42,
DDX46, DDX47, DDX5, DDX50, DDX51, DDX52, DDX54, DDX55, DDX56, DDX59, DEGS1, DEK, DENND1A, DENND1B, DENND2B, DENND4A, DENND4C, DENND5A, DENND5B, DENND6A, DENR, DEPDC1, DEPDC5, DERL1, DESI1,
DFFA, DGCR8, DHCR7, DHPS, DHRS4, DHX29, DHX30, DHX33, DHX34, DHX36, DHX38, DHX57, DHX8, DHX9, DIAPH1, DIAPH3, DICER1, DIDO1, DIMT1, DIP2B, DIS3, DIS3L2, DIXDC1, DKC1, DLG1,
DLG5, DLGAP4, DLGAP5, DLX2, DMAP1, DMBX1, DMD, DMRT3, DMTN, DMXL2, DNAAF2, DNAH17, DNAH8, DNAJA1, DNAJA2, DNAJA4, DNAJB4, DNAJB6, DNAJC1, DNAJC15, DNAJC17, DNAJC19, DNAJC2, DNAJC21, DNAJC5,
DNAJC6, DNAJC8, DNAJC9, DNER, DNM1, DNM1L, DNM2, DNMBP, DNMT1, DNMT3A, DNMT3B, DNPH1, DNTTIP1, DNTTIP2, DOCK1, DOCK10, DOCK11, DOCK4, DOCK5, DOCK6, DOCK7, DOCK8, DOCK9, DOK1, DONSON,
DOT1L, DPF2, DPH2, DPM1, DPP10, DPYSL2, DPYSL3, DR1, DRAP1, DSG1, DSG2, DSN1, DSP, DST, DSTN, DTD1, DTL, DTNB, DTNBP1, DTX2, DTX3L, DUS2, DUS3L, DUSP14, DUSP16,
DUSP9, DUT, DVL2, DVL3, DYNC1H1, DYNC1I2, DYNC1LI1, DYNC1LI2, DYNC2I1, DYRK1A, DZANK1, E2F1, E2F2, E2F4, E2F7, E2F8, E4F1, EAF1, EAF2, EAPP, EBAG9, EBNA1BP2, ECD, ECE1, ECPAS,
ECT2, EDC3, EDC4, EDF1, EEA1, EED, EEF1A1, EEF1AKMT2, EEF1B2, EEF1D, EEF1E1, EEF2, EEF2K, EFCAB5, EFHD2, EFNB1, EFR3A, EFTUD2, EGFR, EGLN1, EHBP1, EHBP1L1, EHD1, EHD2, EHD4,
EHMT1, EI24, EIF1, EIF1AD, EIF2A, EIF2AK1, EIF2AK2, EIF2AK3, EIF2AK4, EIF2B4, EIF2B5, EIF2S2, EIF3A, EIF3B, EIF3D, EIF3E, EIF3F, EIF3G, EIF3H, EIF3J, EIF3K, EIF4A1, EIF4A3, EIF4B, EIF4EBP1,
EIF4EBP2, EIF4ENIF1, EIF4G1, EIF4G2, EIF4G3, EIF5, EIF5A, EIF5B, EIF6, ELAC2, ELAVL1, ELAVL2, ELF1, ELF2, ELF3, ELF4, ELFN2, ELK1, ELK3, ELL, ELL2, ELOA, ELOVL5, ELP1, EMC4,
EMD, EME1, EML3, EML4, EMSY, ENAH, ENO1, ENO2, ENOSF1, ENOX1, ENOX2, ENSA, ENTR1, ENTREP3, EP300, EP400, EPB41, EPB41L1, EPB41L2, EPB41L3, EPB41L4A, EPB41L5, EPC1, EPC2, EPHA2,
EPHB2, EPHB3, EPHB4, EPM2AIP1, EPN1, EPN2, EPOP, EPPK1, EPRS1, EPS15, EPS15L1, EPS8, EPS8L2, ERAL1, ERBB2, ERBIN, ERC1, ERCC6, ERCC6L, ERCC6L2, ERF, ERLIN1, ERMP1, ERO1A, ERP29,
ERRFI1, ESCO1, ESCO2, ESF1, ESPL1, ESRP2, ESRRA, ESS2, ESYT1, ESYT2, ETS2, ETV4, ETV6, EVI5, EVL, EVPL, EWSR1, EXO1, EXOC1, EXOC4, EXOC5, EXOC8, EXOSC1, EXOSC10, EXOSC2,
EXOSC3, EXOSC4, EXOSC5, EXOSC9, EYA4, EZH2, F11R, F8WCA3_HUMAN, FAAP100, FADD, FAF1, FAM110B, FAM114A1, FAM114A2, FAM120A, FAM133B, FAM13A, FAM174C, FAM234B, FAM241B, FAM76B, FAM89B, FAM8A1, FANCA, FANCD2,
FANCE, FANCI, FARP1, FARP2, FARSA, FAS, FASN, FASTKD2, FASTKD4, FASTKD5, FAT1, FBL, FBXL20, FBXO30, FBXO38, FBXO5, FBXO9, FBXW9, FCHO2, FDX1, FEN1, FER, FERMT1, FERMT2, FGD1,
FGD6, FGFR3, FHIP1B, FHL2, FHOD1, FIGNL1, FIP1L1, FKBP15, FKBP3, FKBP4, FKBP5, FLAD1, FLCN, FLG2, FLII, FLNA, FLNB, FLVCR1, FLYWCH1, FLYWCH2, FMNL1, FMNL2, FMNL3, FMO2, FMR1,
FN1, FNBP1, FNBP1L, FNBP4, FNDC3A, FNDC3B, FNIP1, FNTA, FNTB, FOLR1, FOSL1, FOSL2, FOXA1, FOXC1, FOXC2, FOXI1, FOXJ2, FOXJ3, FOXK1, FOXK2, FOXM1, FOXO1, FOXO3, FOXP1, FOXP4,
FRA10AC1, FRK, FRMD5, FRMD6, FRMD8, FRS2, FRYL, FSAF1, FSCN1, FTH1, FTSJ1, FTSJ3, FUBP1, FUBP3, FUNDC1, FXR1, FXR2, FYN, FYRD1, FYTTD1, FZD6, FZR1, G3BP1, G3BP2, G6PD,
GAB1, GAB2, GADD45GIP1, GAK, GAL, GAPDH, GAPVD1, GAS2, GAS2L1, GAS2L3, GAS6, GATA6, GATAD2A, GATAD2B, GBF1, GCC1, GCC2, GCFC2, GCLC, GCN1, GDI2, GEMIN2, GEMIN4, GEMIN5, GEMIN6,
GEMIN8, GFER, GFPT1, GFPT2, GGNBP2, GIGYF1, GIGYF2, GINS2, GINS4, GIT1, GIT2, GKAP1, GLCCI1, GLE1, GLG1, GLI2, GLI4, GLYR1, GMEB1, GMEB2, GMIP, GMNN, GMPS, GNA11, GNAS,
GNG12, GNL2, GNL3, GOLGA1, GOLGA2, GOLGA3, GOLGA4, GOLGA5, GOLGB1, GOLIM4, GOLM2, GORAB, GORASP1, GORASP2, GPAM, GPAT3, GPATCH1, GPATCH2, GPATCH4, GPATCH8, GPBP1L1, GPHN, GPI, GPKOW, GPN1,
GPR158, GPRC5A, GPRC5C, GPS1, GPSM1, GPSM2, GRAMD1A, GRAMD1B, GRAMD2B, GRAMD4, GRB10, GRB2, GRB7, GRIPAP1, GRK5, GRK6, GRSF1, GRTP1, GRWD1, GSDMD, GSK3A, GSK3B, GTF2A1, GTF2B, GTF2E1,
GTF2F1, GTF2F2, GTF2I, GTF3C1, GTF3C2, GTF3C3, GTF3C4, GTPBP1, GTPBP4, GTSE1, GULP1, GYS1, H0YN99_HUMAN, H0YNI0_HUMAN, H1-10, H1-2, H1-3, H1-4, H1-5, H2AC20, H2AX, H2BC12, H2BC5, H2BW2, H3-4,
H4C1, H4C11, H4C12, H4C13, H4C14, H4C15, H4C16, H4C2, H4C3, H4C4, H4C5, H4C6, H4C8, H4C9, HABP4, HACD1, HACD3, HARS2, HASPIN, HAUS1, HAUS6, HAUS7, HAUS8, HAVCR1, HBS1L,
HCFC1, HCN2, HDAC1, HDAC2, HDAC3, HDAC4, HDAC7, HDGF, HDGFL2, HDLBP, HEATR1, HEATR5B, HEATR6, HECA, HECTD1, HECTD4, HECW2, HELLS, HELZ, HELZ2, HERC1, HERC2, HERC4, HEXIM1, HEXIM2,
HGS, HGSNAT, HIGD1A, HILPDA, HINT3, HIP1R, HIRA, HIRIP3, HIVEP1, HJURP, HLA-DRB1, HLCS, HLTF, HM13, HMBOX1, HMG20A, HMGA1, HMGB1, HMGCS1, HMGN1, HMGN3, HMGN4, HMGN5, HMGXB4, HMMR,
HMOX1, HNRNPA1, HNRNPA2B1, HNRNPA3, HNRNPAB, HNRNPC, HNRNPD, HNRNPDL, HNRNPF, HNRNPH1, HNRNPH2, HNRNPH3, HNRNPK, HNRNPL, HNRNPLL, HNRNPM, HNRNPU, HNRNPUL1, HOMEZ, HOOK1, HOOK2, HOOK3, HOXA5, HOXC10, HOXD9,
HP1BP3, HPS5, HRAS, HRH1, HRNR, HS1BP3, HSBP1, HSF1, HSFX1, HSFX2, HSP90AA1, HSP90AB1, HSP90B1, HSPA12A, HSPA4, HSPA4L, HSPA5, HSPA8, HSPB1, HSPB8, HSPBP1, HSPD1, HSPE1, HSPH1, HTATSF1,
HTT, HUWE1, HYCC1, HYPK, I3L0E3_HUMAN, IARS1, IBTK, ICAM1, ICE1, ICE2, IER3, IFI16, IFIH1, IFIT3, IFITM2, IFT172, IFT43, IFT54, IGDCC4, IGF1R, IGF2BP1, IGF2BP2, IGF2BP3, IGF2R, IGHMBP2,
IK, IKBKB, IKBKG, IL1RAP, IL6ST, ILF2, ILF3, ILKAP, ILRUN, IMPA1, IMPDH2, INCENP, INF2, ING5, INO80, INPP1, INPP5F, INPPL1, INSR, INTS1, INTS10, INTS12, INTS13, INTS3, INTS5,
INTS6, INTS7, INTS8, IP6K1, IPMK, IPO5, IPO7, IPO8, IPO9, IQCB1, IQGAP1, IQGAP3, IQSEC1, IRAK1, IRAK4, IREB2, IRF2BP1, IRF2BP2, IRF2BPL, IRGQ, IRS1, IRS2, ISCU, ISG20L2, ISL2,
ISOC2, IST1, ITGA2, ITGAV, ITGB1, ITGB1BP1, ITGB3BP, ITGB4, ITIH1, ITPKB, ITPR1, ITPR2, ITPR3, ITPRID2, ITPRIP, ITPRIPL2, ITSN1, ITSN2, IVNS1ABP, IWS1, J3QL51_HUMAN, JADE1, JADE2, JADE3, JAG1,
JAGN1, JAKMIP2, JKAMP, JMJD1C, JMY, JPH1, JPH2, JPT1, JPT2, JUN, JUNB, JUND, JUP, KALRN, KANK1, KANK2, KANSL1, KANSL2, KANSL3, KAT14, KAT5, KAT6A, KAT7, KATNA1, KATNIP,
KCMF1, KCNH5, KCNK5, KCTD1, KCTD10, KCTD12, KCTD15, KCTD3, KCTD5, KCTD7, KDM1A, KDM1B, KDM2A, KDM2B, KDM3A, KDM3B, KDM4A, KDM5A, KDM5B, KDM5C, KGD4, KHDC4, KHDRBS1, KHSRP, KIAA0232,
KIAA0319L, KIAA1217, KIAA1549, KIDINS220, KIF11, KIF13A, KIF13B, KIF14, KIF15, KIF18A, KIF18B, KIF1B, KIF1C, KIF20A, KIF21A, KIF21B, KIF22, KIF23, KIF24, KIF2C, KIF3A, KIF3B, KIF4A, KIF5B, KIF7,
KIF9, KIFAP3, KLC1, KLC2, KLC3, KLC4, KLF10, KLF16, KLF3, KLF4, KLHL25, KLHL4, KMT2A, KMT2C, KMT2D, KMT5A, KMT5C, KNL1, KNOP1, KNSTRN, KPNA1, KPNA2, KPNA3, KPNA4, KPNA5,
KPNA6, KPNB1, KPRP, KRABD2, KRAS, KRI1, KRR1, KRT1, KRT10, KRT13, KRT14, KRT17, KRT18, KRT2, KRT25, KRT7, KRT74, KRT8, KRT80, KRT9, KRTCAP2, KSR1, KTI12, KTN1, L1CAM,
L3MBTL2, L3MBTL3, LAMTOR1, LAP3, LARP1, LARP1B, LARP4, LARP4B, LARP7, LAS1L, LASP1, LATS1, LATS2, LBH, LBR, LCK, LCOR, LDHB, LDHC, LDLR, LDLRAP1, LEMD2, LEMD3, LEO1, LGALSL,
LHPP, LIFR, LIG1, LIG3, LIMA1, LIMCH1, LIMD1, LIMK2, LIMS2, LIN37, LIN52, LIN54, LIN9, LLGL2, LMBRD1, LMF2, LMNA, LMNB1, LMNB2, LMO7, LMTK2, LNPEP, LNPK, LNX2, LOXL1,
LPCAT4, LPIN1, LPIN2, LPIN3, LPP, LRATD2, LRBA, LRCH3, LRCH4, LRFN4, LRIF1, LRP10, LRR1, LRRC40, LRRC41, LRRC47, LRRC59, LRRC8A, LRRC8D, LRRFIP1, LRRFIP2, LRSAM1, LRWD1, LSG1, LSM11,
LSM14A, LSM14B, LSR, LTBR, LUC7L, LUC7L2, LUC7L3, LUZP1, LY75, LYAR, LYN, LYSMD3, LYST, M3KL4_HUMAN, M6PR, MACF1, MACIR, MACO1, MACROH2A1, MAD1L1, MAD2L1BP, MADD, MAF1, MAFG, MAFK,
MAGEA1, MAGED2, MAK16, MALT1, MAML1, MAMLD1, MAP1A, MAP1B, MAP1S, MAP2, MAP2K1, MAP2K2, MAP2K3, MAP2K4, MAP2K5, MAP2K6, MAP3K1, MAP3K11, MAP3K2, MAP3K3, MAP3K5, MAP3K6, MAP3K7, MAP3K8, MAP4,
MAP4K2, MAP4K4, MAP7, MAP7D1, MAP7D3, MAPK1, MAPK14, MAPK3, MAPK6, MAPK7, MAPK8, MAPKAP1, MAPKAPK5, MAPRE2, MAPRE3, MAPT, MARCHF7, MARCKS, MARCKSL1, MARF1, MARK1, MARK2, MARK3, MARS1, MARVELD2,
MAST2, MAST3, MASTL, MAT2A, MAT2B, MATK, MATR3, MAVS, MAX, MAZ, MBD1, MBD2, MBD3, MBD4, MBIP, MBNL2, MCAM, MCL1, MCM10, MCM2, MCM3, MCM3AP, MCM4, MCM5, MCM6,
MCM7, MCM8, MCM9, MCMBP, MCMDC2, MCPH1, MCRS1, MCTP2, MDFIC, MDH1, MDN1, MEA1, MEAF6, MECOM, MECP2, MED1, MED12, MED12L, MED13, MED13L, MED14, MED15, MED16, MED17, MED19,
MED23, MED24, MED30, MED31, MED8, MEF2A, MEF2D, MEIS1, MELK, MEN1, MEPCE, MET, METAP2, METTL13, METTL16, METTL18, METTL2B, METTL3, MFAP1, MFF, MGA, MGME1, MGRN1, MIA3, MICAL1,
MICAL3, MICALL1, MICALL2, MICU2, MID1, MIDEAS, MIEF1, MIEF2, MIER1, MIER3, MIF4GD, MIGA2, MINDY1, MINDY2, MINDY3, MINK1, MIOS, MIS18A, MIS18BP1, MISP, MITF, MKI67, MKNK1, MKNK2, MLF2,
MLH1, MLKL, MLL4_HUMAN, MLLT1, MLLT10, MLLT3, MLST8, MLXIP, MMACHC, MMGT1, MMP15, MMS19, MNAT1, MNX1, MOCOS, MOCS2, MON1A, MON2, MORC2, MORC3, MORF4L2, MOV10, MPDZ, MPG, MPHOSPH10,
MPHOSPH6, MPHOSPH8, MPHOSPH9, MPLKIP, MPND, MPP1, MPP7, MPRIP, MPST, MPZL1, MRC2, MRE11, MRGBP, MRPS16, MRPS17, MRTFA, MRTFB, MRTO4, MSANTD4, MSH3, MSH4, MSH6, MSI2, MSL1, MSL3,
MSLN, MSN, MSTO1, MTA1, MTA2, MTBP, MTCL1, MTCL2, MTDH, MTF2, MTFR1, MTFR1L, MTFR2, MTM1, MTMR1, MTMR14, MTMR2, MTMR3, MTMR6, MTMR9, MTOR, MTPAP, MTRES1, MTREX, MTRR,
MTSS2, MTUS1, MTX3, MUC1, MUC2, MUC3A, MUM1, MUS81, MVB12A, MVD, MVP, MXRA7, MYADM, MYBBP1A, MYBL2, MYC, MYCBP2, MYH10, MYH15, MYH9, MYL6, MYLK, MYNN, MYO10, MYO18A,
MYO18B, MYO1C, MYO1D, MYO1E, MYO5A, MYO5B, MYO9A, MYO9B, MYOF, MYPN, MYSM1, MZT2B, N4BP1, N4BP3, NAA10, NAA15, NAA30, NAA38, NAA50, NAB1, NAB2, NACA, NACA2, NACC1, NADK,
NAF1, NAGK, NAP1L1, NAP1L4, NAPG, NAPRT, NARS1, NASP, NAT10, NAV1, NAV2, NBAS, NBEAL2, NBN, NBR1, NCAPD2, NCAPD3, NCAPG, NCAPG2, NCAPH, NCAPH2, NCBP1, NCBP2, NCBP3, NCK1,
NCKIPSD, NCOA1, NCOA2, NCOA3, NCOA5, NCOA6, NCOA7, NCOR1, NCOR2, NDC1, NDC80, NDE1, NDEL1, NDRG1, NDRG2, NDRG3, NDUFB9, NDUFV3, NECAP2, NECTIN2, NEDD1, NEDD4, NEDD4L, NEGR1, NEK1,
NEK11, NEK2, NEK4, NEK9, NELFA, NELFB, NELFE, NEMF, NEMP1, NES, NET1, NEU3, NEURL4, NEXN, NF1, NF2, NFASC, NFAT5, NFATC2, NFATC2IP, NFATC4, NFE2L2, NFIA, NFIB, NFIC,
NFIL3, NFKB1, NFKB2, NFKBIB, NFRKB, NFX1, NFXL1, NFYA, NGDN, NGRN, NHERF1, NHERF2, NHP2, NHS, NIBAN1, NIBAN2, NIFK, NIP7, NIPBL, NKAP, NKRF, NKTR, NLE1, NLN, NMD3,
NMI, NMT1, NOB1, NOC2L, NOC3L, NOC4L, NOL10, NOL11, NOL3, NOL4L, NOL6, NOL7, NOL8, NOL9, NOLC1, NOM1, NONO, NOP14, NOP16, NOP2, NOP53, NOP56, NOP58, NOS1AP, NOSIP,
NOTCH1, NPAT, NPDC1, NPM1, NPM3, NR2C1, NR2C2, NR2F6, NR3C1, NR4A1, NR4A2, NRBF2, NRBP1, NRDC, NSA2, NSD1, NSD2, NSFL1C, NSL1, NSMCE2, NSMCE3, NSRP1, NSUN2, NSUN4, NT5C,
NT5C2, NTHL1, NTRK1, NUCB2, NUCKS1, NUCLEOLIN, NUDC, NUDT5, NUDT9, NUF2, NUFIP1, NUFIP2, NUMA1, NUMB, NUMBL, NUP107, NUP133, NUP153, NUP155, NUP160, NUP188, NUP205, NUP210, NUP214, NUP35,
NUP42, NUP50, NUP58, NUP62, NUP85, NUP88, NUP93, NUP98, NUSAP1, NVL, NXF1, NYAP2, OBI1, OBSL1, OCIAD1, OFD1, OGA, OGFR, OGT, OIP5, OPTN, ORAI1, ORC1, ORC2, ORC3,
ORC4, ORC6, OSBP, OSBPL10, OSBPL11, OSBPL1A, OSBPL3, OSBPL5, OSBPL6, OSBPL8, OSBPL9, OSMR, OSTF1, OSTM1, OTOP3, OTUB1, OTUB2, OTUD3, OTUD4, OTUD5, OTUD7B, OXCT1, OXR1, OXSR1, P2RY11,
PA2G4, PABPC1, PABPC4, PABPN1, PACC1, PACS1, PACSIN2, PACSIN3, PAF1, PAFAH1B2, PAGE1, PAGR1, PAICS, PAK1, PAK1IP1, PAK2, PAK4, PALB2, PALLD, PALM, PALMD, PALS1, PAM, PAN2, PAN3,
PANK2, PANK4, PAPOLA, PAPOLG, PARD3, PARD6A, PARG, PARK7, PARN, PARP1, PARP12, PARP4, PARVA, PARVB, PASK, PATJ, PATL1, PATZ1, PAWR, PAX6, PAXBP1, PAXX, PBK, PBRM1, PBX1,
PBX2, PBXIP1, PCBP1, PCBP2, PCDH1, PCDH7, PCF11, PCGF1, PCGF2, PCGF6, PCIF1, PCLAF, PCM1, PCNP, PCNT, PCNX1, PCNX3, PCSK9, PCYT1A, PDAP1, PDCD11, PDCD4, PDCD5, PDCD6IP, PDCL,
PDCL3, PDE10A, PDE12, PDE3A, PDE3B, PDE4A, PDE4D, PDE4DIP, PDE8A, PDE8B, PDHA1, PDIA6, PDLIM1, PDLIM5, PDLIM7, PDS5A, PDS5B, PDXDC1, PDXK, PDZD8, PEA15, PEBP1, PEG10, PELO, PELP1,
PER1, PES1, PEX1, PEX14, PEX19, PFAS, PFDN4, PFKFB2, PFKFB3, PFKL, PFKM, PFKP, PGAM1, PGBD1, PGBD5, PGK1, PGM1, PGM2, PGM2L1, PGM3, PGRMC1, PGRMC2, PHACTR2, PHACTR4, PHAX,
PHB2, PHC2, PHC3, PHF1, PHF10, PHF12, PHF14, PHF19, PHF2, PHF20, PHF21A, PHF23, PHF24, PHF3, PHF6, PHF8, PHGDH, PHIP, PHKA1, PHKA2, PHKB, PHLDA2, PHLDB1, PHLDB2, PHLPP1,
PHRF1, PI4K2A, PI4KA, PI4KB, PIAS1, PIAS2, PICALM, PIEZO1, PIF1, PIGA, PIGH, PIK3C2A, PIK3C2B, PIK3C3, PIK3R2, PIK3R4, PIKFYVE, PIMREG, PINX1, PIP4K2A, PIP4K2B, PIP4K2C, PIP4P1, PIP5K1A, PIR,
PITPNC1, PITPNM3, PITX1, PJA2, PKM, PKMYT1, PKN1, PKN2, PKN3, PKP2, PKP3, PKP4, PLA2G3, PLA2G4A, PLAUR, PLCB3, PLCD3, PLCG1, PLCL2, PLD1, PLEC, PLEKHA1, PLEKHA2, PLEKHA3, PLEKHA5,
PLEKHA7, PLEKHF2, PLEKHG1, PLEKHG2, PLEKHG3, PLEKHG4, PLEKHH3, PLEKHM1, PLEKHM2, PLEKHN1, PLIN3, PLK1, PLK4, PLLP, PLPP3, PLS3, PLTP, PML, PMS2, PNISR, PNKD, PNKP, PNN, PNPLA2, PNPLA6,
POC1B, POC5, PODXL, PODXL2, POGLUT2, POGZ, POLA1, POLA2, POLD1, POLD2, POLD3, POLDIP3, POLE, POLE2, POLE3, POLE4, POLH, POLK, POLM, POLR1A, POLR1D, POLR1E, POLR1F, POLR1G, POLR2A,
POLR2C, POLR2D, POLR2F, POLR2H, POLR2J2, POLR2J3, POLR3E, POLR3G, POM121, POM121C, POP1, POP5, POU2F1, PPA1, PPA2, PPAN, PPARGC1B, PPFIA1, PPFIA3, PPFIBP1, PPFIBP2, PPHLN1, PPIA, PPID, PPIG,
PPIL4, PPIP5K1, PPIP5K2, PPM1F, PPM1G, PPM1H, PPM1J, PPME1, PPP1CA, PPP1CB, PPP1CC, PPP1R12A, PPP1R12C, PPP1R13B, PPP1R13L, PPP1R14B, PPP1R15B, PPP1R2, PPP1R35, PPP1R37, PPP1R3D, PPP1R7, PPP1R8, PPP1R9A, PPP2R3B,
PPP2R5A, PPP2R5D, PPP2R5E, PPP4R2, PPP4R3A, PPP4R3B, PPP6R1, PPP6R2, PPP6R3, PPRC1, PQBP1, PRC1, PRCC, PRDM10, PRDM11, PRDM2, PRDX6, PRICKLE3, PRKAA1, PRKAA2, PRKAB1, PRKACA, PRKAG1, PRKAG2, PRKAR1A,
PRKAR1B, PRKAR2A, PRKCA, PRKCD, PRKCE, PRKCG, PRKCI, PRKCQ, PRKCZ, PRKD2, PRKD3, PRKDC, PRKRA, PRKRIP1, PRMT2IP, PRMT3, PRMT6, PRP4K, PRPF18, PRPF19, PRPF38A, PRPF38B, PRPF40A, PRPF6, PRPF8,
PRPS2, PRPSAP1, PRPSAP2, PRR11, PRR12, PRRC1, PRRC2B, PRRC2C, PRRG1, PRSS21, PRUNE2, PSD3, PSEN1, PSEN2, PSIP1, PSMA3, PSMA4, PSMA5, PSMB2, PSMB5, PSMB7, PSMC3, PSMC4, PSMD1, PSMD11,
PSMD2, PSMD4, PSME2, PSME3, PSME4, PSMF1, PSPC1, PSRC1, PTAFR, PTBP1, PTBP2, PTDSS1, PTDSS2, PTGES3, PTK2, PTK2B, PTK6, PTMA, PTMS, PTPN1, PTPN11, PTPN12, PTPN2, PTPN23, PTPN3,
PTPN9, PTPRA, PTPRM, PTRH2, PTS, PUF60, PUM1, PUM2, PUM3, PURA, PURB, PUS1, PUS3, PWP1, PWP2, PXN, PYCR1, PYCR2, PYGO2, PYM1, Q2LD45_HUMAN, QARS, QRICH1, QSOX2, R3HDM1,
R3HDM2, RAB11A, RAB11FIP1, RAB11FIP5, RAB12, RAB13, RAB29, RAB30, RAB31, RAB32, RAB34, RAB3GAP1, RAB3GAP2, RAB3IL1, RAB3IP, RAB43, RAB4A, RAB5A, RAB6A, RAB7A, RAB8A, RAB8B, RAB9A, RABEP1, RABGAP1,
RABGAP1L, RABGEF1, RABGGTB, RABL6, RAC1, RACGAP1, RAD1, RAD17, RAD18, RAD21, RAD23A, RAD23B, RAD50, RAD51AP1, RAD52, RAD54L2, RAD9A, RAE1, RAF1, RAI1, RAI14, RALBP1, RALGAPA1, RALGAPA2, RALGAPB,
RALGPS2, RALY, RAMAC, RAN, RANBP1, RANBP10, RANBP17, RANBP2, RANBP3, RANBP9, RANGAP1, RAP1GAP, RAP1GAP2, RAPGEF2, RAPH1, RASA3, RASAL2, RASSF8, RAVER1, RAVER2, RB1, RB1CC1, RBBP5, RBBP6, RBBP7,
RBBP8, RBM10, RBM12, RBM12B, RBM14, RBM14-RBM4, RBM15, RBM15B, RBM17, RBM19, RBM23, RBM25, RBM26, RBM27, RBM28, RBM3, RBM33, RBM34, RBM39, RBM4, RBM41, RBM42, RBM4B, RBM5, RBM6,
RBM7, RBMS1, RBMS2, RBMX, RBMX2, RBMXL1, RBPMS, RBSN, RBX1, RC3H1, RC3H2, RCC1, RCC2, RCHY1, RCN1, RCOR1, RDH14, RECQL, RECQL5, REEP3, REEP4, RELB, RELL1, REPIN1, REPS1,
RER1, RERE, REST, RETREG2, RETREG3, REXO1, REXO4, RFC1, RFWD3, RFX1, RFX5, RFX7, RGL2, RGL3, RGPD5, RGPD6, RGPD8, RGS19, RHBDF2, RHOD, RIC1, RIC8A, RICTOR, RIF1, RILP,
RILPL1, RIMS1, RIN1, RIOK1, RIOK2, RIOK3, RIOX2, RIPK1, RIPK2, RIPK3, RIPOR1, RLF, RLIM, RMDN3, RMI1, RMI2, RMP64, RNASEH2A, RNF113A, RNF126, RNF139, RNF14, RNF168, RNF169, RNF181,
RNF19A, RNF20, RNF213, RNF214, RNF220, RNF25, RNF31, RNF34, RNF4, RNF8, RNH1, RNPC3, RNPEP, RNPS1, RO60, ROBO1, ROCK1, ROCK2, ROR2, RPA1, RPA2, RPAP1, RPAP2, RPF1, RPF2,
RPL11, RPL12, RPL13, RPL13A, RPL14, RPL15, RPL17, RPL18, RPL18A, RPL19, RPL22, RPL22L1, RPL23, RPL23A, RPL24, RPL26, RPL27A, RPL28, RPL29, RPL3, RPL30, RPL31, RPL34, RPL36AL, RPL37,
RPL4, RPL5, RPL6, RPLP0, RPLP2, RPP25, RPP30, RPP38, RPRD1B, RPS12, RPS13, RPS14, RPS17, RPS19, RPS2, RPS20, RPS24, RPS27, RPS3, RPS3A, RPS5, RPS6, RPS6KA1, RPS6KA2, RPS6KA3,
RPS6KA4, RPS6KA5, RPS6KB1, RPS6KB2, RPS6KC1, RPS7, RPS8, RPTOR, RPUSD2, RRAGC, RRAS2, RRBP1, RREB1, RRM2, RRN3, RRP1, RRP12, RRP15, RRP1B, RRP36, RRP7A, RRP8, RRP9, RRS1, RSBN1,
RSF1, RSL1D1, RSL24D1, RSRC2, RTF1, RTKN, RTN3, RTN4, RUBCN, RUFY2, RUNX1, RUNX1T1, RUNX2, RUNX3, RUSC2, RXRA, RYBP, RYR3, S100A11, S100A16, S100A9, SAAL1, SAC3D1, SACK1D, SACK1G,
SACK1H, SACS, SAE1, SAFB, SAFB2, SAGE1, SALL2, SALL4, SAMD1, SAMD4A, SAMD4B, SAMHD1, SAP130, SAP30, SAP30BP, SAP30L, SAR1A, SART1, SART3, SASH1, SASS6, SAV1, SBF1, SBF2, SBNO1,
SCAF1, SCAF11, SCAF4, SCAF8, SCAMP2, SCAMP3, SCAP, SCD, SCFD1, SCFD2, SCGB2A1, SCLY, SCML1, SCML2, SCNM1, SCRIB, SCUBE1, SCYL1, SCYL2, SDAD1, SDE2, SEC13, SEC14L1, SEC16A, SEC22A,
SEC23A, SEC23IP, SEC24B, SEC24C, SEC31A, SEC61B, SEC62, SEC63, SEH1L, SEL1L3, SELENOS, SELPLG, SEMA4B, SENP1, SENP3, SENP6, SENP7, SEPHS1, SEPTIN2, SEPTIN7, SERBP1, SERINC1, SERPINB6, SERPINB7, SET,
SETBP1, SETD1A, SETD1B, SETD2, SETD3, SETD7, SETDB1, SETMAR, SETX, SF1, SF3A1, SF3A3, SF3B1, SF3B2, SFMBT1, SFN, SFPQ, SFSWAP, SFT2D2, SG223_HUMAN, SGK1, SGO1, SGO2, SGPL1, SGPP1,
SGSM3, SGTA, SH2B1, SH2D2A, SH2D3A, SH2D4A, SH3BP2, SH3BP4, SH3BP5, SH3BP5L, SH3D19, SH3GL1, SH3KBP1, SH3PXD2A, SH3PXD2B, SH3RF1, SH3RF3, SHARPIN, SHB, SHC1, SHCBP1, SHKBP1, SHPRH, SHROOM1, SHROOM3,
SHTN1, SIAH1, SIDT2, SIK2, SIK3, SIN3A, SIN3B, SIPA1, SIPA1L1, SIPA1L2, SIPA1L3, SIRAL1, SIRT1, SIRT2, SIRT6, SIVA1, SKA2, SKA3, SKAP2, SKP1, SKP2, SLAIN2, SLBP, SLC12A2, SLC12A4,
SLC12A6, SLC12A7, SLC16A1, SLC16A3, SLC16A6, SLC19A1, SLC1A3, SLC1A4, SLC1A5, SLC20A1, SLC20A2, SLC25A16, SLC25A46, SLC25A6, SLC26A2, SLC26A6, SLC27A2, SLC29A1, SLC29A2, SLC2A1, SLC2A13, SLC2A4, SLC2A6, SLC30A1, SLC30A5,
SLC30A6, SLC31A2, SLC35A5, SLC35B1, SLC35B2, SLC35E1, SLC35F2, SLC35F6, SLC35G2, SLC35H1, SLC38A1, SLC38A12, SLC38A2, SLC38A6, SLC38A9, SLC39A10, SLC39A3, SLC39A6, SLC3A2, SLC43A2, SLC43A3, SLC44A1, SLC45A4, SLC46A1, SLC4A1AP,
SLC4A2, SLC4A7, SLC4A8, SLC6A15, SLC6A8, SLC7A11, SLC7A2, SLC7A5, SLC7A6OS, SLC9A1, SLC9A8, SLCO4A1, SLF1, SLF2, SLIRP, SLK, SLMAP, SLTM, SLU7, SLX4, SMAD2, SMAD3, SMAD5, SMAP1, SMAP2,
SMARCA1, SMARCA2, SMARCA4, SMARCA5, SMARCAD1, SMARCAL1, SMARCC1, SMARCC2, SMARCD2, SMARCD3, SMARCE1, SMC1A, SMC3, SMC4, SMC5, SMCR8, SMG1, SMG5, SMG6, SMG7, SMG8, SMG9, SMIM1, SMN1, SMN2,
SMNDC1, SMPD4, SMTN, SNAP23, SNAPC1, SNAPC4, SNAPC5, SNAPIN, SNCG, SND1, SNIP1, SNRNP200, SNRNP27, SNRNP70, SNRPA, SNRPA1, SNRPB, SNRPC, SNRPD2, SNRPF, SNTA1, SNTB1, SNTB2, SNU13, SNUPN,
SNW1, SNX1, SNX12, SNX15, SNX16, SNX17, SNX2, SNX25, SNX27, SNX29, SNX3, SNX30, SNX33, SNX4, SNX8, SOD1, SON, SORBS1, SORBS2, SORBS3, SORL1, SORT1, SOS1, SOX11, SOX13,
SOX5, SP1, SP100, SP2, SP3, SPAG1, SPAG5, SPAG7, SPAG9, SPART, SPAST, SPATA2, SPATS2, SPATS2L, SPC25, SPCS2, SPDL1, SPECC1, SPECC1L, SPEN, SPG11, SPG21, SPHK1, SPHK2, SPICE1,
SPIN1, SPIN2A, SPINT1, SPIRE1, SPIRE2, SPNS1, SPPL2A, SPPL3, SPRY4, SPTAN1, SPTBN1, SPTBN2, SQSTM1, SRA1, SRBD1, SRC, SRCAP, SREBF1, SREK1, SREK1IP1, SRF, SRFBP1, SRGAP1, SRGAP2, SRGAP3,
SRP14, SRP68, SRP72, SRPK1, SRPK2, SRPRA, SRRM1, SRRM2, SRRT, SRSF1, SRSF10, SRSF11, SRSF2, SRSF3, SRSF4, SRSF5, SRSF6, SRSF7, SRSF9, SSB, SSBP3, SSBP4, SSH1, SSH2, SSH3,
SSR1, SSR3, SSRP1, SSX2IP, ST13, ST7, STAG1, STAG2, STAM, STAMBPL1, STARD10, STARD3NL, STARD7, STAT1, STAT3, STAT5A, STAT5B, STAU2, STBD1, STEAP2, STIL, STIM1, STIM2, STIP1, STK10,
STK11IP, STK17A, STK24, STK3, STK32C, STK33, STK38, STK38L, STK39, STK4, STMN1, STOM, STRAP, STRIP1, STRN, STRN3, STRN4, STT3B, STUB1, STX10, STX12, STX4, STX5, STX6, STX7,
STXBP1, STXBP4, STXBP5, SUB1, SUCO, SUDS3, SUFU, SUGP1, SUGP2, SUGT1, SUMO1, SUMO2, SUN1, SUN2, SUPT16H, SUPT3H, SUPT5H, SUPT6H, SUPT7L, SUPV3L1, SURF2, SURF6, SUV39H1, SUV39H2, SUZ12,
SVIL, SYAP1, SYDE1, SYDE2, SYMPK, SYNC, SYNCRIP, SYNE1, SYNE2, SYNE3, SYNJ1, SYNM, SYNPO, SYNRG, SYTL4, SYVN1, TAB1, TAB2, TAB3, TACC1, TACC2, TACC3, TADA3, TAF1, TAF11,
TAF12, TAF15, TAF1C, TAF1D, TAF2, TAF3, TAF5, TAF6, TAF7, TAF8, TAF9, TAF9B, TAGLN2, TANC1, TANC2, TANGO6, TANK, TAOK1, TAOK2, TAOK3, TAPT1, TARBP1, TARBP2, TARDBP, TASOR,
TASOR2, TAX1BP1, TAX1BP3, TBC1D10A, TBC1D10B, TBC1D12, TBC1D15, TBC1D17, TBC1D2, TBC1D22A, TBC1D23, TBC1D25, TBC1D2B, TBC1D4, TBC1D5, TBC1D9B, TBCC, TBCE, TBK1, TBL1XR1, TBL3, TBX3, TBXA2R, TCEA1, TCEA2,
TCEAL1, TCEAL3, TCEAL4, TCERG1, TCF12, TCF20, TCF25, TCF3, TCOF1, TCP1, TCP11L1, TDP1, TDRD3, TEAD1, TEAD3, TECPR1, TECPR2, TEF, TELO2, TENM1, TENT2, TEPSIN, TERF1, TERF2, TERF2IP,
TET2, TEX10, TEX264, TFAM, TFAP2A, TFAP2C, TFAP4, TFDP1, TFDP2, TFE3, TFEB, TFG, TFIP11, TFRC, TGFB1I1, TGFBR2, TGFBRAP1, TGIF2, TGOLN2, TGS1, THAP7, THOC1, THOC2, THOC5, THRA,
THRAP3, THUMPD1, TIAL1, TICAM1, TICRR, TIGD1, TIMELESS, TIMM21, TIMM8A, TINF2, TIPIN, TJAP1, TJP1, TJP2, TJP3, TK1, TKT, TLE2, TLE3, TLE4, TLE5, TLK1, TLK2, TLN1, TLN2,
TMCC1, TMCO1, TMEM106B, TMEM126B, TMEM127, TMEM131, TMEM131L, TMEM139, TMEM175, TMEM181, TMEM184B, TMEM185B, TMEM201, TMEM209, TMEM230, TMEM238, TMEM245, TMEM38B, TMEM41B, TMEM45B, TMEM63B, TMEM87A, TMEM87B, TMEM9, TMEM94,
TMF1, TMOD3, TMPO, TMSB10, TMSB4X, TMTC3, TMUB1, TMX1, TMX2, TMX4, TNFAIP1, TNFAIP3, TNFRSF10A, TNFRSF11A, TNIK, TNIP1, TNK1, TNK2, TNRC18, TNRC6A, TNRC6B, TNS1, TNS3, TNS4, TOB1,
TOE1, TOM1, TOM1L1, TOM1L2, TOMM20, TOMM22, TOMM34, TOMM70, TONSL, TOP1, TOP2A, TOP2B, TOP3A, TOPBP1, TOPORS, TOR1AIP1, TOR1AIP2, TOR4A, TOX4, TP53BP1, TP53BP2, TP53I11, TP53INP2, TP53RK, TPD52,
TPD52L1, TPD52L2, TPI1, TPM1, TPM3, TPMT, TPPP, TPR, TPRG1L, TPRN, TPT1, TPX2, TRA2A, TRA2B, TRAF2, TRAF4, TRAF7, TRAFD1, TRAK1, TRAM1, TRAP1, TRAPPC10, TRAPPC12, TRAPPC6B, TRAPPC8,
TRAPPC9, TRERF1, TREX1, TRIM21, TRIM24, TRIM25, TRIM28, TRIM29, TRIM3, TRIM32, TRIM33, TRIM41, TRIM44, TRIM47, TRIM56, TRIO, TRIOBP, TRIP10, TRIP11, TRIP12, TRIP13, TRIP4, TRIP6, TRIT1, TRMT1,
TRMT112, TRMT13, TRMT1L, TRMT2A, TRMU, TRNT1, TROAP, TRPM7, TRPS1, TRPT1, TRPV5, TRPV6, TRRAP, TRUB1, TSC1, TSC2, TSC22D2, TSC22D3, TSC22D4, TSEN54, TSGA10, TSLIG2, TSPYL1, TSPYL2, TSPYL5,
TSR3, TTC1, TTC14, TTC28, TTC38, TTC7A, TTC8, TTF1, TTF2, TTI1, TTK, TTLL12, TTYH2, TTYH3, TUBA1C, TUBA4A, TUBGCP2, TUBGCP3, TUT7, TWF1, TWF2, TXLNA, TXLNG, TXNDC9, TXNIP,
TXNL4A, TXNL4B, TXNRD2, TXNRD3, TYK2, U2AF1, U2AF2, U2SURP, UBA1, UBA2, UBA5, UBAP2, UBAP2L, UBASH3B, UBE2E1, UBE2J1, UBE2M, UBE2O, UBE2R2, UBE2S, UBE2T, UBE3B, UBE3D, UBE4B, UBL4A,
UBN1, UBN2, UBQLN1, UBQLN4, UBR1, UBR2, UBR4, UBR5, UBTF, UBXN1, UBXN2B, UBXN6, UBXN7, UCHL3, UCK1, UCK2, UCKL1, UFD1, UFL1, UGDH, UGP2, UHRF2, UIMC1, ULK1, ULK3,
ULK4, UMPS, UNC13B, UNC13D, UNC45A, UNC93B1, UNG, UNK, UPF1, UPF2, UPF3A, UPF3B, UQCRH, URB1, URI1, USF3, USO1, USP1, USP10, USP11, USP13, USP14, USP15, USP16, USP19,
USP20, USP24, USP32, USP33, USP34, USP35, USP36, USP37, USP39, USP42, USP43, USP47, USP48, USP5, USP54, USP6, USP6NL, USP7, USP8, USP9X, UTP11, UTP14A, UTP15, UTP18, UTP20,
UTP23, UTP3, UTP4, UTP6, UTRN, UVRAG, UVSSA, VAC14, VAMP4, VANGL1, VAPB, VASN, VASP, VAT1, VAV2, VCL, VCP, VCPIP1, VDAC1, VDAC2, VEZF1, VGLL4, VIM, VIPAS39, VIRMA,
VPS13A, VPS13D, VPS18, VPS26A, VPS26B, VPS35, VPS37A, VPS4B, VPS50, VPS51, VPS53, VPS8, VRK1, VRK2, VRK3, VSIR, VTI1B, VWA5B1, WAC, WAPL, WARS1, WASH6P, WASHC4, WASHC5, WASL,
WBP11, WBP4, WDCP, WDFY1, WDFY3, WDHD1, WDR11, WDR12, WDR13, WDR26, WDR3, WDR33, WDR4, WDR43, WDR44, WDR46, WDR47, WDR55, WDR59, WDR62, WDR7, WDR70, WDR74, WDR75, WDR77,
WDSUB1, WDTC1, WEE1, WHAMM, WIPF1, WIPF2, WIPI2, WIZ, WNK1, WNK2, WNT10B, WRAP53, WRN, WRNIP1, WTAP, WWC1, WWC2, WWC3, WWP2, WWTR1, XAB2, XIAP, XPC, XPO1, XPO4,
XPO5, XPO6, XPO7, XPOT, XPR1, XRCC1, XRCC2, XRCC3, XRCC4, XRCC5, XRCC6, XRN2, YAF2, YAP1, YBX1, YBX3, YEATS2, YES1, YIF1B, YKT6, YRDC, YTHDC1, YTHDC2, YTHDF1, YTHDF2,
YWHAE, YWHAG, YWHAQ, YWHAZ, YY1, YY1AP1, YY2, ZBED3, ZBTB1, ZBTB10, ZBTB11, ZBTB14, ZBTB17, ZBTB20, ZBTB21, ZBTB3, ZBTB38, ZBTB4, ZBTB40, ZBTB41, ZBTB44, ZBTB7A, ZBTB7B, ZBTB8A, ZC2HC1A,
ZC3H11A, ZC3H12C, ZC3H13, ZC3H14, ZC3H15, ZC3H18, ZC3H3, ZC3H4, ZC3H7A, ZC3H7B, ZC3H8, ZC3HAV1, ZC3HC1, ZCCHC17, ZCCHC24, ZCCHC7, ZCCHC8, ZCRB1, ZDBF2, ZDHHC14, ZDHHC20, ZDHHC5, ZDHHC8, ZEB1, ZFAND5,
ZFAND6, ZFC3H1, ZFHX3, ZFHX4, ZFP36, ZFP36L2, ZFP91, ZFPM1, ZFR, ZFYVE16, ZFYVE19, ZFYVE26, ZFYVE9, ZHX1, ZHX3, ZIC5, ZKSCAN1, ZKSCAN2, ZKSCAN8, ZMPSTE24, ZMYM2, ZMYM3, ZMYM4, ZMYND11, ZMYND8,
ZNF106, ZNF148, ZNF217, ZNF24, ZNF264, ZNF276, ZNF280C, ZNF280D, ZNF281, ZNF3, ZNF318, ZNF319, ZNF326, ZNF335, ZNF34, ZNF358, ZNF367, ZNF384, ZNF395, ZNF428, ZNF444, ZNF460, ZNF473, ZNF496, ZNF512B,
ZNF532, ZNF574, ZNF579, ZNF580, ZNF589, ZNF592, ZNF593, ZNF598, ZNF609, ZNF618, ZNF622, ZNF629, ZNF638, ZNF639, ZNF641, ZNF644, ZNF646, ZNF652, ZNF655, ZNF668, ZNF687, ZNF691, ZNF7, ZNF704, ZNF740,
ZNF768, ZNF787, ZNF800, ZNF830, ZNF846, ZNHIT2, ZNHIT3, ZNHIT6, ZNRF2, ZRANB2, ZRSR2, ZSCAN29, ZSWIM8, ZW10, ZWILCH, ZYX, ZZEF1, ZZZ3
